# low voltage-gated calcium channel activity

Organism: Macaca mulatta
Source: Gene Ontology annotations
Aspect: molecular function
Evidence codes: IBA biological aspect of ancestor; IEA electronic annotation

Enables the transmembrane transfer of a calcium ion by a low voltage-gated channel. A low voltage-gated channel is a channel whose open state is dependent on low voltage across the membrane in which it is embedded.

Genes annotated directly (3):
- CACNA1G (calcium voltage-gated channel subunit alpha1 G): enables, IEA; IBA
- CACNA1H (calcium voltage-gated channel subunit alpha1 H): enables, IBA; IEA
- CACNA1I (calcium voltage-gated channel subunit alpha1 I): enables, IBA

Identifier: GO:0008332
Synonyms: low voltage gated calcium channel activity; low voltage-dependent calcium channel activity
Parent terms: is a voltage-gated calcium channel activity
